# CHD1

Organism: Saccharomyces cerevisiae
Source: YeastEnrichr library PPI Hubs BioGRID 2018
Set type: interaction partners of the named gene

Genes (69):
HRB1, SIR4, CKB2, NGG1, SSB1, RTG2, CKA2, TAF10, POB3, ABF2, SPT20, TAF12, MOT1, RPC82, VPS1, RET1, CKB1, CDC73, CTR9, UBP8, SPT5, CBF5, DSN1, DHH1, SPT16,
MMS22, ADA2, HFI1, GCN5, YTA7, STO1, HHF1, RTF1, HHF2, CCR4, PUF3, SIS1, ULP2, TAF6, HTA1, PAF1, RVB1, ISW2, CMR1, HTB1, SPT7, RRP5, RPF2, NPL3, NOP1,
LEO1, CKA1, ISW1, SPT3, TRA1, HHT1, TAF9, PUF2, BRN1, HHT2, SPT10, BOI1, HSH49, CSE4, CHD1, SBP1, SPT21, SGF29, TAF5
